GO term: selenol Se-methyltransferase activity
Species: Rattus norvegicus
Database: Gene Ontology annotations
Description: Catalysis of the reaction: R + Se-Adenosylselenomethionine = CH3-R + Se-Adenosyl-L-selenohomocysteine.
Identifier: GO:0098603
Parent terms: is a methyltransferase activity
Aspect: molecular function
Evidence codes: IEA electronic annotation; ISO sequence orthology; TAS traceable author statement

Genes annotated directly (2):
- Gnmt (glycine N-methyltransferase): enables, TAS
- Hnmt (histamine N-methyltransferase): enables, TAS; IEA; ISO
